Eosinophilic esophagitis
Homo sapiens, DisGeNET, all sources

UMLS: C0341106
Class: Disease or Syndrome

Score 0.3 or more (4):
- TSLP (thymic stromal lymphopoietin)
- CAPN14 (calpain 14)
- TNK2 (tyrosine kinase non receptor 2)
- TRIM8 (tripartite motif containing 8)

Score 0.1 to 0.3 (22):
STAT6 EMSY JAZF1 CAPN5 DCC IL5 IL13 TIMP2 P2RX6 CCL26 HSF2BP CLEC16A KIF17 SHROOM3 MEAK7 CCDC81 ANKRD27 IFFO2 XKR6 CEP295NL LINC02240 NOVA1-DT

Score below 0.1, mostly text-mined (157):
TGFB1, FLG, POSTN, DSG1, TNF, CCL11, IL33, ATP12A, ATP4A, CPA3, CLDN7, IL4, IL6, IL15, EPC2, FOXP3, SPINK7, WDR36, ALOX15, BDNF, FFAR3, IL9, IL18, MID1, RNASE2,
SOAT1, EPX, TNFSF10, CLDN1, SIGLEC8, DHTKD1, AGA, AGXT, ALOX5, ANXA5, CCND1, BID, BNIP3, CALB2, CAMP, CD1D, CD44, CEACAM8, CLC, CCR3, CCR8, ABCC2, COL8A2, CSF2, CYP2C19,
DEFB4A, DNM1, ESR1, ESR2, F2RL1, FGF9, FKBP4, FKBP5, GABPA, LRRC32, GFER, GJA1, GRM5, HIF1A, ICAM1, IFNG, IL1A, IL1B, IL5RA, IL9R, IL15RA, ITGAM, KCNJ2, LALBA, LCT,
LOX, LTC4S, SMAD2, KITLG, MIF, MMP2, MMP14, MPG, MYB, NFE2L2, SLC67A1, OSM, PRKN, PLG, PTPA, PRG2, KLK7, KLK6, PTGDR, PTGS2, RNASE3, S100A7, SAFB, CCL2, CCL18,
SGSH, SLC9A3, SPRR3, STAT1, STC1, TFDP1, TLR3, TNFRSF4, TYK2, VCAM1, TRPV1, REEP5, EOS, ABCB11, BECN1, TNFRSF14, IL18R1, NR1I2, SPAG9, IL33R, IL32, FST, HBS1L, SPINK5, PTGDR2,
SYNPO, MAPK8IP2, ACAD8, CHIA, CPA4, KLF13, BCL11A, TLR9, RHOF, SLC52A1, OXR1, ANO1, OGDHL, DEFB103B, CRLF2, MUL1, LRRC31, PANK2, FIP1L1, SERPINB12, RSAD2, CBLL2, COPD, LOC283710, SLC9C2,
SERPINA13P, MIR223, DEFB103A, MIR375, EMBP1, DEFB4B, BANCR
